Organism: Homo sapiens
Source: Enrichr library Jensen DISEASES
Set type: genes associated with a disease
Resource: http://diseases.jensenlab.org/

Genes (13):
AMIGO3, ARL2BP, DPP4, HSA-MIR-27A-5P, HSA-MIR-449C-5P, IL17A, KLRC4, LTF, PCSK9, RECK, SEPTIN6, SEPTIN8, TKTL2

Set: Nasopharyngitis
